Congestive Heart Failure
Homo sapiens, Harmonizome dataset DisGeNET Gene-Disease Associations

Heart failure caused by dysfunction of the MYOCARDIUM, leading to defective cardiac emptying (contraction) or filling (relaxation).. Failure of the heart to pump a sufficient amount of blood to meet the needs of the body tissues, resulting in tissue congestion and edema. Signs and symptoms include shortness of breath, pitting edema, enlarged tender liver, engorged neck veins, and pulmonary rales.|Heart failure involving the LEFT VENTRICLE.|Heart failure involving the RIGHT VENTRICLE.|A heterogeneous condition in which the heart is unable to pump out sufficient blood to meet the metabolic need of the body. Heart failure can be caused by structural defects, functional abnormalities (VENTRICULAR DYSFUNCTION), or a sudden overload beyond its capacity. Chronic heart failure is more common than acute heart failure which results from sudden insult to cardiac function, such as MYOCARDIAL INFARCTION.|1. inadequacy of the heart so that as a pump it fails to maintain the circulation of blood, with the result that congestion and edema develop in the tissues; SEE ALSO forward heart failure, backward heart failure, right ventricular failure, left ventricular failure. SYN cardiac failure, cardiac insufficiency, congestive heart failure, myocardial insufficiency. 2. resulting clinical syndromes including shortness of breath, pitting edema, enlarged tender liver, engorged neck veins, and pulmonary rales in various combinations.|Heart failure accompanied by EDEMA, such as swelling of the legs and ankles and congestion in the lungs. (Experimental Factor Ontology, EFO_0000373)

Link: https://www.disgenet.org/browser/0/1/0/C0018802
Set type: disease
Association: gene-disease associations curated from genetic association studies
Measurement: genetic association by data aggregation from genome-wide association and other genetic association studies

Genes (1612):
PDE9A, MAP3K12, CNR2, PTK2B, PPARGC1A, ALMS1, IL11, PRKAA1, ADORA2B, FTO, DNMT1, TM7SF2, SSTR4, LILRB1, XYLT1, ENO2, PPP1CB, ARID1B, ATP2A3, SMCP, TIMM8A, HK2, MTOR, CBR3, ANGPT1,
SMPD1, HMGCR, TMSB4X, MYOM3, ADCYAP1, RALBP1, TCL1A, UCN2, ENAH, ABCA4, HSPA4, TNFRSF1B, ITGB3, TRIM32, CYP4F3, GPR151, PCSK6, JUP, CERS1, PKP2, ESR1, MT-CO3, ERBB4, TRIM55, SLC6A4,
TNFRSF1A, P2RX4, SNAP29, ANKRD1, IL2, VDR, COL18A1, MMP1, HDAC9, RPGRIP1L, GP1BA, LGALS1, RAPGEF3, CRHR2, TWIST1, GNLY, OPA1, BRS3, PRKD1, TMEM109, EDN1, SUMO3, FBN1, PLPP3, ACAN,
SUMO1, ERBB2, SPON1, HIPK2, ARC, PRKAG2, NOD1, PPP1R1A, ACTB, BFAR, KDM5B, IL1R2, PRKAA2, HMGB1, AGXT2, PRMT1, KCND3, PLAU, WNT2, BIRC2, HAVCR1, ELOVL6, FRY, SRGN, P2RY12,
TLR3, MTTP, KAT8, NOS1, SCN7A, PITX1, COL3A1, NPSR1, RHOU, PTGS2, SLBP, CCL21, CASQ2, GTF2IRD1, DNM1L, LUM, ADA, FST, FUNDC1, FDXR, EFEMP2, CLCN3, ADORA3, TGS1, MT-CO2,
PIK3CG, TIMP2, PTGER4, HSPA2, RET, SOX4, IL6R, XPR1, IL5, ACSS2, ISG20, RAPGEF5, LEP, ERBIN, TIMP4, FAS, FASTK, RMDN1, ANXA2, PCMT1, SFTPB, TRPC6, CD68, CYP27B1, PPP2R1A,
F2RL1, MT-ND1, RAC1, DES, CST3, FKBP1B, TTN, STAT5A, PROM1, HTR4, FGF23, ROCK2, APOE, TET2, PYCARD, RASA1, TSC1, UGT1A1, NRG1, RIPK3, TIMP1, IL6ST, PIEZO1, MCIDAS, RYR1,
CASP2, HGF, PICK1, IFIH1, HADH, KCNH2, LGR6, TNFRSF10B, GNL2, TNFRSF11B, REEP5, MLKL, TRPV4, NDUFAF3, TMBIM1, ATXN7, HDC, TCHP, S1PR1, CTF1, ILF3, LGALS3BP, XBP1, ACACA, CCR2,
CNTN5, CCR7, NPY, AGER, ME1, RASA4, NFKB1, MUC2, DGAT1, STRN, PPIF, CFH, NR2E3, CDS1, GSTM1, OPN4, SCGN, SGTA, FASLG, UQCRFS1, IGF2R, S100A12, UMOD, PTGS1, MMP2,
DCD, TNF, ARTN, MFAP1, ATP2B4, TCF7L2, PPP1R18, HSPA5, SPP1, MAP3K11, DSTN, BEX1, APIP, SAV1, MPRIP, DSP, TSPAN31, DBH, PDE1C, MAK16, PLSCR4, LTBP3, WNT1, APOC1, MLC1,
DNAH8, TXNRD3, SLCO1B1, MECP2, MTO1, ADRB2, SPARC, APOF, CPT1A, RICTOR, ADRA2B, HDAC2, SNAP25, FSD1, HAMP, HTR2B, RPGR, CMA1, ERCC8, IL7, SLU7, AXL, DAG1, TNFRSF8, CHEK2,
RETN, SYT1, SOD2, MMP14, ADIPOQ, PPIA, SERPINE1, ADRA2C, MARCHF6, NBAS, CAMK2D, MLIP, CCHCR1, F10, BRD4, RMC1, KMT2B, CMPK1, TFRC, BGLAP, CAVIN1, PTGER3, JPH2, TIMELESS, GRK1,
GPT, TRPV6, SCN10A, PGF, TOP2B, HSPB1, PNPLA2, SSB, RLN2, CDH23, MAP2K7, RORC, FURIN, AK6, ASB14, CAPN1, LPA, VEGFD, ATP1A3, CSF2, SMAD2, MEF2A, MYH14, SLC2A1, APCS,
HBA1, NR1H3, ADRA1A, STAT1, HDLBP, ITPR1, WIPI1, ACOT7, PLIN5, TTR, RBP4, TRIM63, AVP, AKR1B1, SESN2, YAP1, NPR3, ACR, ANXA5, MT-ND5, IL2RA, AGPAT2, RBM10, ROCK1, ENG,
ADORA2A, SLCO1B3, NFIL3, GABPA, HDAC6, AIMP2, RYR2, MAPK14, POLDIP2, MATN1, P2RX5, RBM20, GPR42, TLR9, ILK, KCNIP2, OSM, PPT1, CGB3, POSTN, POPDC1, BMP10, EPHX2, PROC, IL1RN,
ERN1, MUC16, SLC6A8, CALM1, ESR2, IL17RA, CGB8, CLIC2, MAT2B, SGK1, RTEL1, JAML, PRKCA, NR3C1, DPP4, IGFBP7, TPI1, CYP11B1, ADCY6, SIRT1, RNF111, INSL6, HMBS, PRKAR2B, OGA,
P2RY2, ZBTB17, DDR1, IL34, C1QTNF1, CHDH, DMPK, MAP3K7CL, GABBR1, SCN4A, PHLDA3, P2RX2, FMOD, GBA1, SLC17A5, KMT2A, CRMP1, ATP6AP2, NTM, ATP6V1A, IKBKB, FHL5, GPR17, MSTN, DSG2,
BTD, EGLN1, DECR1, FOS, H2AX, EGFR, ELAVL2, CXCL10, HCN4, MED1, NNT, SIRT6, FKTN, KLF13, ACHE, BIRC6, NPY4R, ALDH2, LYST, CCS, ABCC6, FRZB, CASP12, PRKAB1, CCN5,
SDC4, ARRB1, INSRR, TLR2, MYC, CD59, ADIPOR1, CSF3, MAPK8, SUCLA2, ITGA2B, GRIN1, SLC9A1, PPBP, MYH7, RMDN3, AK3, SRRM2, RFC2, RBMS3, SCN5A, NPY4R2, KCNE2, ARID1A, CXCL16,
CCN3, DPP9, TPM1, OLR1, PLA2G2A, LAMC2, AKAP12, FLNA, AVPR1B, ADO, NOS3, MAP2K3, PDE10A, PTBP1, P2RX6, ADIPOR2, KCNK3, NPR2, P2RY4, ORAI3, REN, CYP1A1, FGD1, ACTA2, CIB1,
MAS1, TNFRSF12A, OPRM1, DUOX2, TNC, MYD88, SELENBP1, RHO, NANOS2, OGT, SDC1, UBE2Z, CHRNA4, PDE4A, HSD11B1, ETV3, DTNA, SLC4A1, PRSS55, PKHD1, DLST, OPN1MW2, IL13RA1, FFAR4, GP6,
MCU, TRDN, MT-ND6, ZFP90, CDK9, COL11A2, FBLN5, RBM25, MC4R, PURB, ADCY10, ABCC9, TSPO, TMEM127, ACAD9, SDCBP2, CYP1B1, LONP1, HSPA9, ESRRA, CYP2D6, FHAD1, TOR2A, NRIP1, CS,
ITPR3, SLC25A11, NFATC4, CNOT3, RNF19A, ITPR2, SRF, GHSR, ZC3H12A, DDIT4, CRAT, SLC24A3, PNMT, SF3B1, GRK3, MYF6, BRD1, CCR4, METTL3, IL6, OXER1, C1QTNF9, FOXO3, XRCC1, PTN,
ZKSCAN7, PEBP1, ITGB1, CRX, LRIT1, PPARA, ARSD, BAZ1B, POLR2A, FOXP1, NNMT, MDM2, ALAS2, TAGLN, MITF, HSPB7, XDH, GRK2, OPTC, DUSP2, GDNF, PPA1, KLF14, GPBAR1, GTPBP3,
PTPN1, CDS2, KCNIP3, CREBBP, SGCD, LOX, DNAJC19, RGS4, GADD45A, CD40, CX3CR1, POTEM, APLN, MIF, SLC9C1, NANS, IL22, AGTR2, CABIN1, DBP, NT5C2, JDP2, SCN8A, TUBB, FSD1L,
HIPK3, NCF1, PDC, GPRC6A, TRPC3, RCBTB1, HIF1A, ACVRL1, RPS19, FABP3, LGALS16, LOC101060233, BAMBI, TSC2, FOXO1, AZU1, PSMB8, KCNJ5, EDNRA, SLC22A4, UGT2B7, SCN1B, FABP4, EMD, NTS,
TLX2, MDH2, ATF3, CSRP3, S100B, LAD1, PNO1, MMP7, ARRB2, SLMAP, SDHAF2, MAP3K13, REG1A, DGLUCY, SCARB2, NRBP2, IRF5, NFE2L2, GTF2I, MYOG, FN1, TP63, GRK5, FBL, CNN1,
SLC30A8, HRH2, EIF3K, IFNG, CTNND1, USE1, GOLGB1, RHD, LIF, SEMA4D, IGF2, IL18, MT-ND4, GATM, ACP5, CD34, HLA-DQA1, ABO, GIT1, ADAMTS16, PTPN6, GLP1R, NUP85, SMUG1, SFTPD,
MB, CD163, DMD, DACT1, NR0B2, AGRP, MMP3, BCL2L12, USP18, PPID, SPTBN1, GNPTAB, IL10, TRPV2, S100A1, PDGFRA, MRGPRX4, MMP8, SUCO, CASR, AHSP, SST, SCT, PF4, PTPA,
BCHE, NOS2, NT5E, SIX1, PDPK1, GUCA2A, VCP, MAP6, TGM2, MRGPRF, TFPI, IL4, CFD, BDH1, CD14, BNIP3, AGT, MYL4, ENHO, DDAH2, ADORA1, SHCBP1, KCNK2, PRKCB, SLC35A1,
CTSB, ATM, ALB, HSF2, ACADS, MYL3, P2RX7, CALCRL, GDF11, MST1, CXCR4, ADRB3, CFLAR, VKORC1, LMNA, CRH, CDH15, CTSS, TBPL1, MMRN1, TRAF6, PHYH, PRIMA1, NAGLU, DDAH1,
PDE3A, MAOA, KCNA2, ATP2A2, TRIM72, GSTP1, IL33, GLB1, IL17A, KCNT1, DCN, IMPACT, PPM1K, MRC1, VSIG4, SLC39A8, AZIN2, ACLY, SMAD4, FOXC1, LY75, PECAM1, FOXP3, CXCL9, MYBPC3,
SERPINA5, PENK, CPT2, FSTL1, GORASP1, CPB1, C3AR1, BTBD8, SYPL2, ZC4H2, ACE, VEGFA, LPL, MMP13, PCSK9, LMOD2, CRYGC, SPEG, BAD, ERCC6, RNLS, HOXD10, HSPB3, PTX3, NFE2L1,
FDPS, HDAC4, IRS1, FGFR4, RARRES2, CNP, ADCYAP1R1, PIF1, RAC2, PSMG1, SCARA3, IGFBP2, PVALB, FH, LTA, GHRH, HP, HRC, SLC7A1, MYOCD, ABCA1, ADM, MYL7, XYLT2, QRSL1,
LINC02210-CRHR1, SLC39A14, BDNF, ATP2A1, KLRC4-KLRK1, NPR1, ELAC2, TBL2, HLA-DRB1, PIN1, SCO2, SYBU, PRRT2, SLC18A3, THBS2, ATP5F1A, MAPK9, AGGF1, ANGPT2, STAM2, HAND1, SELENON, MT-CYB, KNG1, MMP9,
KLRK1, LDB3, ACTBL2, CELA3B, CTTN, HSPG2, TCFL5, TNFSF10, CHGA, EHD2, SRI, CIDEA, NSD2, GH1, CCR5, PITX3, ELN, RAB3GAP2, ANXA6, TRAP, OXGR1, UBR5, CSE1L, SMARCA4, CYTL1,
PDSS2, TGFB2, CTSK, PPP1CC, PTH, DAPK2, LAMP2, PDS5B, FLT1, ITGB1BP2, ANGPTL2, PDE4D, NPPB, DKK3, SELE, CALCR, ITGB2, BMI1, CRK, GNB3, RIPK1, CERS5, ACTG1, LILRB4, MRGPRX1,
PITX2, THRA, DUOX1, TP53, MFN2, PIK3CB, ALYREF, PEX7, UCP2, CKAP4, ECE1, ANGPTL4, PRTN3, DSPP, MOK, TMEM43, GATA4, E2F6, FBLN1, PLAT, FGF2, ABCB1, TRAF2, GNAQ, FKBP1A,
CYP2J2, CTSD, SLC8A1, TMTC3, ABCC2, GDF15, NPPA, BNIP3L, GAD1, IL4R, CHRM4, RAB1A, FOXM1, BECN1, AHSG, HNRNPA2B1, TGFB1, GSTT1, TPCN1, PAM, NLN, YME1L1, ADM2, DPP10, IL1A,
VPS51, NOX1, TRPM4, ASIC1, CHI3L1, ABCB6, TRAF3, BMP2, S100A8, CACNG6, MARCHF1, CLCNKA, STC1, CD46, MYLK2, DIO3, MYL2, TPT1, COG7, NLRP3, TBX20, PCGF2, DNER, MARCKSL1, NHS,
BRCA2, MME, LIMK1, CX3CL1, AVPR2, LRPPRC, SELP, PPARD, GGTLC1, CAV1, TBK1, PIK3CA, URI1, GAL3ST1, SPRR2B, PRL, NLRP6, HFE, IGFBP5, NEDD4L, PAPPA, CD70, LCAT, CDKN1A, MAX,
PON2, PRMT5, AKAP1, TXNDC5, GPX4, ATP5MK, RBFOX1, SDHC, MAP4K5, TERF2, PRKAR1A, SDHA, PDS5A, CYP3A4, RHOA, CASP8AP2, SLC12A2, SERPINA3, MYLK, CSH2, CD36, MMP28, TCF4, CLIP2, PPP1R2C,
APRT, GNA12, HSPB2, EPG5, ELANE, NKX2-5, HJV, HCRTR2, G6PD, POMC, AKT1, PPP5C, TH, DAO, PPARG, CASP3, MAPRE2, MYLK3, ZEB1, KRT20, PTPN11, CMPK2, TRPC1, GRAP2, COL1A2,
MGP, CAAP1, CIRBP, NOX4, SUMO2, NGFR, ACSL6, NAE1, TAC1, SULT2A1, P2RX1, AMACR, TOMM70, DENR, ANPEP, BCL2A1, SDHD, TEAD1, CPAP, VSNL1, TNNI3K, CYP2E1, EVA1A, MEOX1, MTHFR,
HSF1, BACE1, THBS1, CPT1B, LOC105371045, SULT1E1, NOS1AP, UTRN, RACK1, GC, SCG2, VEGFB, LPAR2, CD69, CTSG, STUB1, RBP2, SMYD1, GDF2, HSPA1A, DHRS7C, IRF1, CRYZ, ENPP1, MDFIC,
LGALS3, ATXN1, ORM1, HGS, APLNR, LY6G6C, PLD2, BCL2, PLN, CALCOCO2, VIP, NDUFS2, TXN2, CYBB, NCAM1, CXCR3, PLG, BAG3, RELA, ANG, RAMP2, CTNNB1, COX8A, CRABP1, EHD3,
PGK1, UFM1, SYCP3, SLC19A2, INSR, ACADM, CTNNA1, ARSB, C5AR1, GJA1, SLN, KLK3, CDK8, NOTCH3, SLC22A5, TOR1AIP1, GPD1L, OMA1, WRN, GATAD1, P2RY6, GAPDH, CSH1, IDS, MTPN,
IKBKG, ARID3A, HDAC5, PON1, IGFBP4, UTS2R, TFR2, JARID2, EPHA3, CD44, MSC, PAFAH1B1, RENBP, GALNT1, GAS6, PIK3CD, FKRP, APP, FTH1, RRAD, SETD2, OSTN, GPR35, AVPR1A, NR1I2,
JAK2, PLCD1, IL1B, CXCL12, BMP4, AMZ1, HEBP1, ICAM1, AFDN, GSK3A, HNRNPD, RMDN2, PRKCD, GLA, CYP3A5, SYK, CYP2C19, WNT5A, MON2, PTEN, BIN1, APOA1, CLDN10, ZGLP1, FRMD4B,
CRHR1, NGF, SPZ1, SUGT1, HMOX1, UCP3, WDHD1, ACKR3, PIGF, YY1, GSTK1, BMPR1A, CISH, SOD1, MS4A1, ADRB1, LIAS, MSX2, NDUFAB1, TNFSF12, TRPA1, SLC2A4, PSEN1, UCN3, CTCF,
RND3, PMP22, MEF2C, P2RX3, PSEN2, ECD, WBP2NL, DNM2, KLF2, ADAM17, AHSA1, VPS4A, PLOD1, ABCC8, WASF1, MYOC, TPCN2, MAPK1, AGTR1, PKN2, CAD, OPRD1, CXCL13, VCL, UBAP1,
KCNE1, ADAMTSL2, MOV10L1, ACE2, MAPK3, RBFOX2, IFNA2, CTRL, NFATC2, ACTN4, CALR, CCN2, GSN, PDK4, SPHK1, PLA2G15, SAT1, MOCOS, RBM45, EMC10, PCK1, TIMM50, TIMP3, IL33R, FERMT2,
XRCC6, UTS2, TFEB, NLK, LDLR, CEP19, CXCR2, CHRM2, BMPR2, VWF, PKN1, PINK1, MAP3K5, CBLIF, NOTCH1, RPE65, F2, FASN, LUC7L3, SLC4A3, RFC1, GNA11, STAT5B, FAM53B, IL32,
HRAS, SLC6A2, PLEKHO1, BGN, ANK2, ADD1, CRISP2, RBM24, NQO1, MPI, ABCG2, FAM20C, DYNLL1, CHGB, HSPD1, POFUT1, UCN, PPIG, MMP12, DLD, STAT3, DUSP1, NME3, ID2, RNASE3,
SERPINA1, PDK1, TNNT2, FXN, HAND2, PDE5A, BRCA1, GUCA2B, NOX3, SCD, INS, SMPD2, CXCL2, CEP290, ENPEP, CAST, MANF, ORAI1, ACTN3, FXYD1, STS, CLU, TAFAZZIN, OPN1MW, HNRNPA1,
MYOD1, SDHB, FZD4, WNK1, TRIM37, GCG, GABRA1, PPP1R7, TLR4, SLC27A6, ALDH7A1, HNMT, ACTG2, CORIN, AMPD1, CRP, GUSB, XIAP, CSF1, DYSF, NDUFB8, SLC30A10, KCNQ1, ALOX15, CNPY2,
MRGPRX3, KLF6, EYA4, KCNK13, FGF4, ABCB7, CREM, STK11, SGCA, CCK, CYP2B6, CCL19, AMBP, EHMT1, FSTL3, KCP, SURF1, ARSL, GHRL, EGR1, YLPM1, OSBP2, HTR2A, NRF1, SLC5A2,
NSMCE2, GIGYF1, ISYNA1, FOSL1, MTG1, CASP1, CDK5RAP3, SLPI, BIRC5, PRDM16, UNC93B1, CAV3, TRPV1, F9, HSPA1B, CCL5, HMGB2, GSR, COL1A1, OPLAH, MMUT, NPTXR, SMAD3, ROS1, CASZ1,
ACSL5, GAL, DNASE1, BSG, CXCL1, ELAVL1, MLEC, ASXL1, CA3, GCH1, GFAP, MGAT1, KLF15, HADHB, KIF1B, NAMPT, MT-CO1, PKD2, LGALS13, NEXN, CYP11B2, SLC9A3, KL, IL18BP, ACTC1,
ALCAM, DPP3, FGF13, PIM1, FLNC, FSCN1, IGFBP1, LPAR3, TFAM, DNMT3A, MED23, SLCO6A1, COX17, P2RY1, PPP1R3A, UFL1, RYR3, CTH, LOC102724197, GSK3B, ALOX12, ARHGEF5, TF, STC2, ATP5PF,
SLC2A10, P4HB, CHPT1, LEPR, SOAT1, JAG1, B2M, CCR6, ATG7, TNNI3, BSCL2, OGN, HOPX, DDT, NR1H4, FGFR1, UBE2T, IL37, SLC5A1, CCL2, RGS2, DRD2, EPO, UVRAG, CGB5,
SLC33A1, ETS1, NR3C2, CAPG, LCN2, TXN, MFN1, YWHAE, PPARGC1B, NDUFB11, HBA2, EIF4EBP1, PPP3CA, CALCA, AQP2, DCAF6, CHRM3, ADI1, TNFSF12-TNFSF13, CETP, MED12, NR4A1, OGDH, NPPC, ENDOG,
ABL1, GAB1, MPO, BAX, GDE1, NPL, SLC9A6, BMS1, ACCS, FIP1L1, EMB, NDUFAF1, CXCL8, HLA-C, SPTAN1, RPL32, TMEM70, HRH3, SLC52A1, BEST1, CP, CREBZF, HCN2, PPA2, F8,
TYR, MYH6, CHAMP1, ISG15, PPP1R12A, SIRT3, ADCY5, MAP3K20, DNAAF1, RHOD, CXCR6, SLC25A26, UCP1, PKD1, CAT, SOD3, EDNRB, SHBG, GOLGA6A, VHL, ARG1, MIP, VCAM1, STIM1, GPR32,
IL9, LTBP2, IGF1, PARP1, TPH2, PFN1, HPGDS, HADHA, KCNN4, SDC2, BCAR1, TNNC1
